Autosomal recessive epidermolytic ichthyosis ORPHA:512103
Homo sapiens, Enrichr library Orphanet Augmented 2021

Set type: genes associated with a disease
Resource: http://www.orphadata.org/

Genes (101):
- ARPC5L (actin related protein 2/3 complex subunit 5 like)
- ATP1B3 (ATPase Na+/K+ transporting subunit beta 3)
- BPIFC (BPI fold containing family C)
- BTF3 (basic transcription factor 3)
- C19orf53 (chromosome 19 open reading frame 53)
- CALML5 (calmodulin like 5)
- CARD18 (caspase recruitment domain family member 18)
- CDSN (corneodesmosin)
- CHCHD1 (coiled-coil-helix-coiled-coil-helix domain containing 1)
- CNFN (cornifelin)
- CRCT1 (cysteine rich C-terminal 1)
- CSTB (cystatin B)
- DSG1 (desmoglein 1)
- EIF6 (eukaryotic translation initiation factor 6)
- EMC6 (ER membrane protein complex subunit 6)
- EMC7 (ER membrane protein complex subunit 7)
- FAM25A (family with sequence similarity 25 member A)
- FAM25C (family with sequence similarity 25 member C)
- FOXN1 (forkhead box N1)
- FRG2HP (FSHD region gene 2 family member H, pseudogene)
- GAR1 (GAR1 ribonucleoprotein)
- HSD17B10 (hydroxysteroid 17-beta dehydrogenase 10)
- IL20RB (interleukin 20 receptor subunit beta)
- IL37 (interleukin 37)
- IVL (involucrin)
- KPLCE (KPRP N-terminal and LCE C-terminal like protein)
- KPRP (keratinocyte proline rich protein)
- KRT10 (keratin 10)
- KRT10-AS1 (KRT10 antisense RNA 1)
- KRT14 (keratin 14)
- KRT2 (keratin 2)
- KRT77 (keratin 77)
- KRT78 (keratin 78)
- KRTDAP (keratinocyte differentiation associated protein)
- LCE1A (late cornified envelope 1A)
- LCE1B (late cornified envelope 1B)
- LCE1C (late cornified envelope 1C)
- LCE1D (late cornified envelope 1D)
- LCE1E (late cornified envelope 1E)
- LCE1F (late cornified envelope 1F)
- LCE2A (late cornified envelope 2A)
- LCE2B (late cornified envelope 2B)
- LCE2C (late cornified envelope 2C)
- LCE2D (late cornified envelope 2D)
- LCE3D (late cornified envelope 3D)
- LCE3E (late cornified envelope 3E)
- LCE5A (late cornified envelope 5A)
- LCE6A (late cornified envelope 6A)
- LGALS7 (galectin 7)
- LGALS7B (galectin 7B)
- LIPK (lipase family member K)
- LORICRIN (loricrin cornified envelope precursor protein)
- LY6D (lymphocyte antigen 6 family member D)
- LYPD3 (LY6/PLAUR domain containing 3)
- MAGOH (mago homolog, exon junction complex subunit)
- MED10 (mediator complex subunit 10)
- MRPL14 (mitochondrial ribosomal protein L14)
- NAA20 (N-alpha-acetyltransferase 20, NatB catalytic subunit)
- NDUFS6 (NADH:ubiquinone oxidoreductase subunit S6)
- NEU2 (neuraminidase 2)
- NHP2 (NHP2 ribonucleoprotein)
- NME2 (NME/NM23 nucleoside diphosphate kinase 2)
- NXT1 (nuclear transport factor 2 like export factor 1)
- PGLYRP3 (peptidoglycan recognition protein 3)
- PLP2 (proteolipid protein 2)
- PPP1R14B (protein phosphatase 1 regulatory inhibitor subunit 14B)
- PSMB6 (proteasome 20S subunit beta 6)
- PSMC5 (proteasome 26S subunit, ATPase 5)
- PSORS1C2 (psoriasis susceptibility 1 candidate 2)
- RAB5IF (RAB5 interacting factor)
- REEP4 (receptor accessory protein 4)
- ROMO1 (reactive oxygen species modulator 1)
- RPL27 (ribosomal protein L27)
- RPLP1 (ribosomal protein lateral stalk subunit P1)
- RPP21 (ribonuclease P subunit p21)
- RPS16 (ribosomal protein S16)
- RPS21 (ribosomal protein S21)
- S100A7 (S100 calcium binding protein A7)
- SBSN (suprabasin)
- SDR9C7 (short chain dehydrogenase/reductase family 9C member 7)
- SEC61B (SEC61 translocon subunit beta)
- SERPINA12 (serpin family A member 12)
- SERPINB12 (serpin family B member 12)
- SF3B6 (splicing factor 3b subunit 6)
- SLC61A1 (solute carrier family 61 member 1)
- SLURP1 (secreted LY6/PLAUR domain containing 1)
- SNRPD2 (small nuclear ribonucleoprotein D2 polypeptide)
- SPRR1B (small proline rich protein 1B)
- SPRR2B (small proline rich protein 2B)
- SPRR2D (small proline rich protein 2D)
- SPRR2E (small proline rich protein 2E)
- SPRR2G (small proline rich protein 2G)
- SPRR4 (small proline rich protein 4)
- SURF2 (surfeit 2)
- TMEM147 (transmembrane protein 147)
- TMEM79 (transmembrane protein 79)
- TOMM6 (translocase of outer mitochondrial membrane 6)
- TRMT112 (tRNA methyltransferase activator subunit 11-2)
- UQCC4 (ubiquinol-cytochrome c reductase complex assembly factor 4)
- UXT (ubiquitously expressed prefoldin like chaperone)
- WFDC5 (WAP four-disulfide core domain 5)
